GO term: secalciferol 1-monooxygenase activity
Species: Bos taurus
Database: Gene Ontology annotations
Description: Catalysis of the reaction:2 H+ + O2 + 2 reduced [adrenodoxin] + secalciferol = calcitetrol + H2O + 2 oxidized [adrenodoxin].
Identifier: GO:0062185
Parent terms: is a monooxygenase activity
Aspect: molecular function
Evidence codes: IEA electronic annotation

Genes annotated directly (1):
- CYP27B1 (cytochrome P450 family 27 subfamily B member 1): enables, IEA
